Set: HSPA6
Species: Homo sapiens
Database: Enrichr library BioPlex 2017
Set type: proteins that physically interact with the named protein or belong to its complex
Resource: http://bioplex.hms.harvard.edu/

Genes (10):
KLHL34, IFT70B, PRODH, NTNG1, MOCS3, ABHD15, HSPBP1, ILK, POC1A, VILL
